Organism: Homo sapiens
Source: ChEA3 tissue library, adipose
Content: genes co-expressed with the factor in samples of this tissue

Co-expressed genes (300):
NFIX, BRD4, ATN1, MTCL2, CREBBP, POM121C, ZMIZ1, POM121, ADGRL1, SRCAP, ANKRD11, FAM193A, GATAD2B, ATXN2, SRRM2, PRRC2C, YLPM1, BICRA, PRR12, HCFC1, NCOA6, EP300, CDC42BPB, MLXIP, STXBP1,
TAF3, WASF2, LARP1, RERE, HNRNPUL1, SETD1B, PROSER3, MAP4, TTC28, SP2, KANSL1, MAP2K7, RUNX1T1, ZNF142, SCAF4, NFIA, HIPK2, POLR2J3, SPEN, EHD2, NCOR2, ZBTB7A, SPDYE16, MRNIP, AUTS2,
BCL9L, TAPBP, TCF7L1, RILPL1, PRDM2, HIF3A, METTL21A, ERC1, KMT2D, FOXP4, HYPK, ZFHX4, HSPG2, RREB1, WIPF2, NUP214, MEF2D, TMEM106A, KMT2E, MAML3, SKI, TRIM73, DLGAP4, PCNT, BRD10,
ZNF609, KAT6B, BPTF, PHACTR4, FOXK1, SETD1A, FBXL20, KMT2A, DYNC2I1, FBRSL1, SPDYE3, WTIP, HECTD4, PPP1R13B, PHF21A, NOPCHAP1, CNOT4, AC073333.1, BAHCC1, TTC34, CCDC97, ZFP36L1, KIAA1328, RPAP2, GPATCH8,
CHST12, WNK1, TNS2, CYP3A5, NHSL2, RBPMS2, EHMT1, CLASP1, RP11-460E7.8, SPECC1, AC141586.5, ARHGAP35, GTF2IP13, MIPOL1, RBM28, RP11-325O24.5, CBFA2T3, EPS15L1, ZC3H13, CCDC57, SRRM1, MTRFR, POLR2A, C4BPB, CRYBB2P1,
TCF7L2, ABI2, RP11-124L9.2, FBXL18, C2CD3, NACC2, BLOC1S6, ARID1A, NBPF9, MED15, BOD1L1, PCDH1, PATE4, ZNF746, SFSWAP, RP11-455G16.1, MGRN1, PEAK1, ZNF213, PHF2, TMEM131, FBXL7, RP11-206L10.2, ZDHHC24, KANK2,
MYH14, ORC6, PRRC2B, BORCS8, AAK1, FRK, FAM228B, RASEF, KCNC4, ADAMTSL3, PPP5D1P, PCDHB11, SHANK3, SETD5, MICAL3, FAM222B, PEX26, ZNF592, ATXN3, DVL3, PGM5P2, FAM241A, TJP1, EP400, SAMD4B,
RPRD2, PTPRS, PSG2, KLHDC4, TNRC18, GSE1, R3HDM1, CLIP1, MPV17L, AC008072.1, BCAS3, PCDHGB7, PLEKHM1, ARHGAP17, ANKRD36B, INO80C, CTC-479C5.12, AL023875.1, ZHX2, PIK3C2B, RP11-274B21.1, NANOGP5, RNF214, CCDC122, GAB2,
TNRC6C, RASD1, CAPS, TMEM45A, PML, CAMTA2, SYVN1, SMARCC2, DTX2P1, RP11-216M21.1, TRIM56, RP11-162G10.1, SPIRE2, CEACAM8, ARHGEF11, MNT, DTX2, SZT2, ZBTB4, CYB5R5, AC090094.1, SPINK9, RP11-157G21.2, RPS6KA5, ZNF571,
PKD1P6, TBC1D8B, KLF3P1, C2orf81, HTN1, ATP9B, TACC2, CTCFL, NFIB, CLCN2, GOSR1, NBR2, SPDYE2, SAP130, NEDD4, ATP10B, PDE6A, ADGRA2, MYORG, ASB3, ATXN2L, POTEC, MBD5, RP11-188C12.2, CCND2,
RAI1, XRCC2, PLXND1, GABPB2, TRPV1, MAVS, PACS1, NOTCH3, CRTC1, RNFT2, FSIP2, PITPNM2, CCDC30, CDC42BPA, LINC02898, ACTMAP, LRCH4, KMT2C, ANKRD36BP2, ACSM2A, STAG3L3, ZNF814, ZNF835, KMT2B, RP11-24B13.2,
ASTN2, ZNF362, PCDHB13, NOTCH1, ARHGEF10, TNRC6B, ATF7, TEX9, NOVA2, SLC27A5, OLA1P3, FRMD4A, RP11-8L18.2, CFAP251, ACKR2, POU5F2, PCDHGA6, MAML1, SEC16A, KPNA5, CREB3L2, ZNF670-ZNF695, ARID1B, RPL21P135, CCDC40

Transcription factor: NFIC (nuclear factor I C)
